hsa-miR-4270
Homo sapiens, Harmonizome dataset TargetScan Predicted Conserved microRNA Targets

Link: http://www.targetscan.org/cgi-bin/targetscan/vert_70/targetscan.cgi?mirg=hsa-miR-4270
Set type: microRNA
Association: target gene-microRNA associations predicted using conserved miRNA seed sequences
Measurement: association by computational motif search

Genes (295):
MYL1, ARL17A, TRIP6, DPT, PSMD9, GLIS3, GNL3L, ERCC6L2, MEF2D, ZNRF1, MICOS10-NBL1, JMJD6, DOCK8, TMEM164, RCC2, HOXC10, ANXA6, NBL1, LHX6, CFAP57, SSBP2, CRCT1, TBXA2R, CSNK1D, PKNOX2,
RAPH1, CAMK1, FAM120C, ZNF70, LAMTOR1, CCNP, DDN, WNT2B, HACL2, ALX4, ZC2HC1B, FLOT1, TPBGL, NGEF, PTCH2, PGPEP1, DTX1, ZBTB4, P3H3, MAP1A, CHRNA2, HOXB6, PRRT2, STRN4, CERS2,
ATXN7L2, NLGN3, ATOH8, E2F2, ST8SIA2, PIP4P1, PADI2, HDAC5, RAP1GAP2, APBA2, B3GLCT, PAPOLB, PLCB3, ADAMTS10, RTN4R, GPR61, SEC14L2, PCSK9, PCBP2, SEMA4F, SMG6, IFFO2, KMT2A, PRR9, RAB15,
MYCL, NR4A2, NR1D2, CHORDC1, SLC6A17, PCDH1, MTSS1, BCORL1, TGOLN2, RUNX1T1, EI24, RNF157, ARHGAP44, SUSD6, RHOQ, CYYR1, MEF2A, CCL11, C5orf63, KLK10, ABHD4, PAX8, ACVRL1, DLST, AGO1,
RERE, LIMK2, IRF6, ASF1A, RAB11B, DIXDC1, NFAT5, RTKN, IL36RN, GPATCH4, CDK2AP2, MAPK1IP1L, RGS9BP, ACACA, RAPGEF1, CHST11, NUDCD3, FOSL2, GRAMD2A, RBMS1, FBXO27, DUSP7, SOX7, ISL2, LAMP5,
FAM53B, FOXJ3, CDK12, FAXC, SSH2, PTPRT, TMEM201, CBX5, CTXN1, PPP2R1A, ZNF654, ITM2C, SMPDL3B, SLC30A7, CCL22, AMIGO3, NOVA2, QKI, DEDD, TEAD3, ARSB, DMWD, GIPC1, CSNK2A1, SELENON,
PRR15L, NHLH1, WDR82, LRRC59, PTPN11, FKBP8, ANKRD50, ACADSB, ARFIP2, PDLIM5, TMEM9, OTUD5, SH3GLB1, HAS3, KCNQ3, BSPRY, KIRREL1, SLC22A17, PPP2R5D, WTAP, MAPKBP1, TBC1D25, TCEANC2, SLC30A4, HES2,
SELENOW, NRXN2, RORC, B3GNT7, NUMBL, ADAP2, ZNFX1, ATXN7L3, CCND3, SLC2A13, NMUR1, SUFU, PDPK1, XKR8, PRICKLE1, SEPTIN3, FOXO4, SMG5, KMT2D, NRM, PCIF1, FOXP4, SOBP, ANKH, THTPA,
CLIP3, KDM5C, HNRNPDL, IRF1, CYGB, MVB12B, PLXDC1, MMP19, HABP2, ITGB3, NR2C2AP, RAPGEFL1, DOK4, DCAF8, PICK1, RETREG2, C11orf16, KCNA1, FBXO46, MARK2, PKLR, SLC27A4, WNT3A, ATOSB, GIGYF1,
SLC35D1, TLK2, NCDN, TMOD1, SOCS3, NSD1, KLF12, GALNT16, MEX3A, UBFD1, GANC, CBX2, RHOF, CDH24, RAB3B, SNX11, FOXRED2, FGFR1, PSD3, ADGRL1, SLC7A6, MBNL1, ANKRD52, KRT80, CLTC,
CDC42SE1, BMF, SLC17A5, IGF2BP1, LZTS3, SEMA5A, SPOCK2, DCC, LINC03040, ELFN2, ZBTB34, STK16, C11orf87, PHC1, MLEC, TBC1D13, ZDHHC8, ESRRG, TBC1D30, MLLT6, MMP24, AKT3, ZDHHC3, SRL, EPOP,
MAP3K13, VASH1, CRTAP, EFR3B, NEURL1B, C6orf89, ARC, LRATD1, SHANK3, SCUBE3, C10orf105, CHST3, CHTF8, SRCIN1, ASPNAT, TNRC6C, EPB41L1, ABL2, CNP, SHROOM4
